GO term: copper ion transmembrane transport
Species: Arabidopsis thaliana
Database: Gene Ontology annotations
Description: The directed movement of copper cation across a membrane.
Identifier: GO:0035434
Synonyms: copper cation transmembrane transport; copper ion membrane transport
Parent terms: is a copper ion transport; is a monoatomic cation transmembrane transport
Child terms with annotated genes: plasma membrane copper ion transport (1)
Aspect: biological process
Evidence codes: IBA biological aspect of ancestor; IEA electronic annotation; IGI genetic interaction; IMP mutant phenotype

Genes annotated directly (2):
- COPT6 (Ctr copper transporter family): involved in, IGI with SGD:S000001218, SGD:S000004403, SGD:S000006328 PMID:23766354; IEA; IBA
- PAA1: involved in, IMP PMID:12782727

Genes annotated directly: involved in, IEA (5):
HMA5, IRT1, PAA2, RAN1, TIC21

Genes annotated directly: involved in, IEA; IBA (5):
COPT3, COPT1, COPT5, COPT2, COPT4
